Drug targets in DrugBank (Homo sapiens), target genes, then the drug

TRPM8: Menthol
TRPM8: PF-05105679
TRPV1, TRPA1, TRPV3, TRPM8: (S)-camphor
TRPV1, TAS1R2, TAS1R3: Aspartame
TRPV1, TRPA1, TRPV3, TRPM8: Camphor
TRPV1: Capsicum oleoresin
TRPV1, SLC8A1, FABP7, PPARG, ACSL4, FFAR1, PPARA, FADS1, PPARD, PTGS2, PTGS1, ALOX5: Icosapent
TRPV1: Mavatrep
TRPV1: Nonivamide
TRPV1: PAC-14028
TRPV1, CNR1, PTGS2, PTGS1: Propacetamol
TRPV1: Resiniferatoxin
TRPV1, CNR2, CNR1: Ricinoleic acid
TRPV1: SB-705498
TRPV1: Zucapsaicin
TRPV3: Borneol
TRPV3: Carvacrol
TRPV4: Crotamiton
TRPV6: SOR-C13
TSHR: Thyrotropin alfa
TSLP: AZD8630
TSLP: Tezepelumab
TSPO, GABRA1: 1,2-Benzodiazepine
TSPO, GABRA1: Adinazolam
TSPO, GABRA1: Alprazolam
TSPO, GABRA1: Chlordiazepoxide
TSPO: Chlormezanone
TSPO, GABRA1: Cinolazepam
TSPO, GABRA1: Clorazepic acid
TSPO, GABRA1: Clotiazepam
TSPO: Dextofisopam
TSPO, GABRA1: Diazepam
TSPO: Diazepinomicin
TSPO: Emapunil
TSPO, GABRA1: Estazolam
TSPO, GABRA1: Flunitrazepam
TSPO, GABRA1: Flurazepam
TSPO, GABRA1: Halazepam
TSPO, GABRA1: Lorazepam
TSPO, GABRA1, ADORA2A: Midazolam
